Lysosomal acid glucosylceramidase (GBA1)
Therapeutic Target Database, clinical trial target

Gene: GBA1
Synonyms: Lysosomal acid GCase; Acid beta-glucosidase; Alglucerase; Beta-glucocerebrosidase; Beta-GC; Beta-glucosylceramidase 1; Cholesterol glucosyltransferase; SGTase; Cholesteryl-beta-glucosidase; D-glucosyl-N-acylsphingosine glucohydrolase; Glucosylceramidase beta 1; Imiglucerase; Lysosomal cholesterol glycosyltransferase; Lysosomal galactosylceramidase; Lysosomal glycosylceramidase
Class: Glycosyl hydrolase
EC number: EC 2.4.1.-; EC 3.2.1.-; EC 3.2.1.45; EC 3.2.1.46
Function: Glucosylceramidase that catalyzes, within the lysosomal compartment, the hydrolysis of glucosylceramides/GlcCers (such as beta-D-glucosyl-(1<->1')-N-acylsphing-4-enine) into free ceramides (such as N-acylsphing-4-enine) and glucose (PubMed:9201993, PubMed:24211208, PubMed:15916907, PubMed:32144204). Plays a central role in the degradation of complex lipids and the turnover of cellular membranes (PubMed:27378698). Through the production of ceramides, participates in the PKC-activated salvage pathway of ceramide formation (PubMed:19279011). Catalyzes the glucosylation of cholesterol, through a transglucosylation reaction where glucose is transferred from GlcCer to cholesterol (PubMed:24211208, PubMed:26724485, PubMed:32144204). GlcCer containing mono-unsaturated fatty acids (such as beta-D-glucosyl-N-(9Z-octadecenoyl)-sphing-4-enine) are preferred as glucose donors for cholesterol glucosylation when compared with GlcCer containing same chain length of saturated fatty acids (such as beta-D-glucosyl-N-octadecanoyl-sphing-4-enine) (PubMed:24211208). Under specific conditions, may alternatively catalyze the reverse reaction, transferring glucose from cholesteryl 3-beta-D-glucoside to ceramide (PubMed:26724485) (Probable). Can also hydrolyze cholesteryl 3-beta-D-glucoside producing glucose and cholesterol (PubMed:24211208, PubMed:26724485). Catalyzes the hydrolysis of galactosylceramides/GalCers (such as beta-D-galactosyl-(1<->1')-N-acylsphing-4-enine), as well as the transfer of galactose between GalCers and cholesterol in vitro, but with lower activity than with GlcCers (PubMed:32144204). Contrary to GlcCer and GalCer, xylosylceramide/XylCer (such as beta-D-xyosyl-(1<->1')-N-acylsphing-4-enine) is not a good substrate for hydrolysis, however it is a good xylose donor for transxylosylation activity to form cholesteryl 3-beta-D-xyloside (PubMed:33361282). {ECO:0000269|PubMed:15916907, ECO:0000269|PubMed:19279011, ECO:0000269|PubMed:24211208, ECO:0000269|PubMed:26724485, ECO:0000269|PubMed:27378698, ECO:0000269|PubMed:32144204, ECO:0000269|PubMed:33361282, ECO:0000269|PubMed:9201993, ECO:0000305|PubMed:32144204}.

Drugs by highest clinical status
Phase 2/3: AVR-RD-02
Phase 1/2: PR001
